Organism: Homo sapiens
Source: Harmonizome dataset CORUM Protein Complexes
Set type: protein complex
Association: protein-protein complex associations from curated complexes
Measurement: association by literature curation

Genes (2):
- SUPT16H (SPT16 homolog, facilitates chromatin remodeling subunit)
- SSRP1 (structure specific recognition protein 1)

Gene list: FACT complex
An abundant nuclear complex, which was originally identified in mammalian systems as a factor required for transcription elongation on chromatin templates. The FACT complex has been shown to destablilize the interaction between the H2A/H2B dimer and the H3/H4 tetramer of the nucleosome, thus reorganizing the structure of the nucleosome. In this way, the FACT complex may play a role in DNA replication and other processes that traverse the chromatin, as well as in transcription elongation. FACT is composed of two proteins that are evolutionarily conserved in all eukaryotes and homologous to mammalian Spt16 and SSRP1. In metazoans, the SSRP1 homolog contains an HMG domain; however in fungi and protists, it does not. For example, in S. cerevisiae the Pob3 protein is homologous to SSRP1, but lacks the HMG chromatin binding domain. Instead, the yFACT complex of Spt16p and Pob3p, binds to nucleosomes where multiple copies of the HMG-domain containing protein Nhp6p have already bound, but Nhp6p does not form a stable complex with the Spt16p/Pob3p heterodimer. (Gene Ontology, GO_0035101)
Link: http://mips.helmholtz-muenchen.de/genre/proj/corum/complexdetails.html?id=936
